Organism: Caenorhabditis elegans
Source: WormEnrichr library GO Biological Process GeneRIF Predicted zscore
Set type: genes predicted for the term from their co-expression with genes already linked to it

Genes (200):
F42C5.9, tln-1, F11E6.8, cpna-5, fmil-1, egl-10, lev-10, cfi-1, maph-1.1, mxt-1, tmc-1, spv-1, ceh-18, deb-1, unc-52, tag-278, jac-1, pat-2, ZK265.7, dlk-1, fdgt-1, apa-2, W05B5.1, kin-29, Y65B4BL.1,
sma-9, ZC190.4, mig-6, hlh-30, fln-2, saeg-1, hif-1, F07A11.4, madd-2, eat-17, unc-7, Y64G10A.7, mrp-1, pqn-35, hda-4, acy-3, T13H5.1, rhgf-1, F28E10.1, unc-83, mca-2, T23F2.2, nhr-3, lec-3, pat-12,
ptl-1, unc-44, set-30, W05F2.4, lgx-1, dpf-1, ptp-1, unc-14, tmem-184, kin-2, F14B8.5, uig-1, plx-2, inx-1, lim-9, C11E4.6, B0198.3, prmn-1, dgk-1, unc-13, gsa-1, lin-14, zoo-1, alg-1, unc-18,
par-1, atgp-1, unc-1, nep-21, slo-1, dep-1, nep-2, rgs-6, pitp-1, C02B10.3, F54E4.3, zag-1, egl-8, abts-3, clip-1, qui-1, unc-73, nrx-1, unc-10, bug-1, ptc-3, rpy-1, wdr-62, nhr-41, let-805,
C05D10.4, unc-41, K09F5.6, cutl-15, W03G11.4, Y34B4A.4, unc-70, soc-2, let-2, aex-3, zfh-2, unc-53, rig-3, gei-1, gpb-1, sorb-1, lgc-39, ephx-1, ccb-1, rig-6, Y97E10C.1, syd-1, tag-343, kola-1, rrc-1,
F56D3.1, ltd-1, gfrl-1, eef-1A.2, T28D6.4, dys-1, nkb-1, camt-1, H10E21.5, mig-39, pde-4, exc-7, plc-1, hum-4, tmem-24, nhr-1, grh-1, cdh-1, unc-82, unc-68, unc-9, ncs-2, syg-1, frm-3, zyx-1,
F10G8.8, gbb-1, egl-44, F32B5.7, klp-4, shn-1, tsp-14, unc-2, dyn-1, feh-1, egl-13, ptp-3, unc-36, kin-20, F43B10.1, nhl-1, mpz-1, H11E01.3, egl-19, cest-19, tpa-1, R02F11.1, unc-79, sem-4, tns-1,
jph-1, Y54G2A.26, acy-1, tub-2, kin-1, kcc-2, hlb-1, eps-8, vab-19, mca-3, dyc-1, gldi-9, C01B10.11, unc-64, ifp-1, unc-43, blmp-1, dnbp-1, unc-49, unc-103, nlg-1, egl-15, bam-2, C34F6.10, tax-6

Set: male genitalia development (GO:0030539)
